CCN3 (Homo sapiens): relations recorded in MSigDB transcription factor motif sets

CCN3 has its expression controlled by NF1; PAX4; RFX1; TCF3.